Gene list: TG(20:3n6/18:0/22:5(7Z,10Z,13Z,16Z,19Z))
Species: Homo sapiens
Database: Harmonizome dataset HMDB Metabolites of Enzymes
Link: http://www.hmdb.ca/metabolites/HMDB53698
Set type: metabolite
Association: protein-metabolite associations by manual literature curation
Measurement: association by literature curation

Genes (34):
APOA1, APOA4, APOA5, APOB, APOC3, APOE, CD36, CEL, CES1, CETP, CPT1A, CPT1B, CPT2, DGAT1, DGAT2, LIPA, LIPC, LIPE, LIPF, LIPG, LPL, MGLL, MOGAT1, MOGAT2, MOGAT3,
MTTP, P4HB, PLB1, PNLIP, PNLIPRP1, PNLIPRP2, PNPLA3, PNPLA4, SLC27A1
